Relations of Homo sapiens STK38 in curated interaction databases, through Pathway Commons

STK38 interacts with ACY1 (BioGRID) [PMID 35831314]; AGO3 (IntAct/BioGRID) [PMID 19167051]; AGR2 (BioGRID) [PMID 35831314]; ARRB1 (IntAct/BioGRID) [PMID 17620599]; ARRB2 (IntAct/BioGRID) [PMID 17620599]; ATP6V0A1 (BioGRID) [PMID 36736316]; BANP (IntAct/BioGRID) [PMID 32296183]; BAP1 (BioGRID) [PMID 35446349]; BCAR1 (BioGRID) [PMID 33001583]; BECN1 (BioGRID) [PMID 26387716]; BRD4 (BioGRID) [PMID 31239290]; CALM1 (BioGRID) [PMID 9774336]; CALM2 (BioGRID) [PMID 9774336]; CALM3 (BioGRID) [PMID 9774336]; CAV1 (IntAct/BioGRID) [PMID 31980649]; CAV2 (IntAct/BioGRID) [PMID 31980649]; CCNB1 (BioGRID) [PMID 27030811]; CDCA5 (BioGRID) [PMID 31010829]; CDH1 (BioGRID) [PMID 25468996]; CDK19 (BioGRID) [PMID 23749998]; CDK7 (BioGRID) [PMID 36042349]; CDK8 (BioGRID) [PMID 23749998]; CFAP184 (BioGRID) [PMID 33961781]; CHERP (IntAct/BioGRID) [PMID 32707033]; CIC (BioGRID) [PMID 29844126].
STK38 interacts with CLTB (IntAct/BioGRID) [PMID 32707033]; CRBN (BioGRID) [PMID 26990986]; CRK (IntAct/BioGRID) [PMID 31980649]; CTBP1 (IntAct) [PMID 31041561]; CTDP1 (BIND/IntAct/BioGRID/HPRD) [PMID 15670829, 35831314]; CYLD (BioGRID) [PMID 27591049]; D2HGDH (BioGRID) [PMID 33961781]; DCAF7 (IntAct/BioGRID) [PMID 32707033]; DDX6 (BioGRID) [PMID 36736316]; DNAJB1 (BioGRID) [PMID 35831314]; DUSP16 (BioGRID) [PMID 33961781]; DYNC1H1 (IntAct/BioGRID) [PMID 32707033]; EGFR (IntAct/BioGRID) [PMID 31980649]; EHMT2 (IntAct) [PMID 26028330]; EIF4A3 (BioGRID) [PMID 23084401]; EMC4 (BioGRID) [PMID 27342126]; ESR1 (BioGRID) [PMID 33731348]; ESRP1 (BioGRID) [PMID 35831314]; EWSR1 (BioGRID) [PMID 24999758]; EXOSC1 (IntAct/BioGRID) [PMID 32707033]; EXOSC2 (IntAct/BioGRID) [PMID 32707033]; FAF1 (BioGRID) [PMID 28443643]; FBXO6 (BioGRID) [PMID 22268729]; FBXW7 (BioGRID) [PMID 35508987]; FKBP11 (BioGRID) [PMID 36736316].
STK38 interacts with GAB2 (IntAct/BioGRID) [PMID 31980649]; GAN (BioGRID) [PMID 26460568]; GATA3 (IntAct) [PMID 26028330]; GBF1 (BioGRID) [PMID 31519766]; GBP1 (BioGRID) [PMID 35831314]; GJA1 (BioGRID) [PMID 35391932]; GRK5 (BioGRID) [PMID 22952844]; GTF2F1 (BioGRID) [PMID 35831314]; GTF2F2 (IntAct) [PMID 20195357]; GYS1 (IntAct/BioGRID) [PMID 32707033]; H2AC20 (BioGRID) [PMID 26527279]; H2BC21 (BioGRID) [PMID 26527279]; H3C1 (BioGRID) [PMID 26527279]; H3C10 (BioGRID) [PMID 26527279]; H3C11 (BioGRID) [PMID 26527279]; H3C12 (BioGRID) [PMID 26527279]; H3C2 (BioGRID) [PMID 26527279]; H3C3 (BioGRID) [PMID 26527279]; H3C4 (BioGRID) [PMID 26527279]; H3C6 (BioGRID) [PMID 26527279]; H3C7 (BioGRID) [PMID 26527279]; H3C8 (BioGRID) [PMID 26527279]; HDAC2 (IntAct/BioGRID) [PMID 32707033]; HERC5 (BioGRID) [PMID 16884686]; HEY1 (BioGRID) [PMID 27129302].
STK38 interacts with HNRNPCL2 (BioGRID) [PMID 33961781]; HRAS (BioGRID) [PMID 30655611]; HSP90AA1 (BioGRID) [PMID 22939624]; HSP90AB1 (IntAct) [PMID 22939624]; ID2 (BioGRID) [PMID 26735018]; IFI16 (BioGRID) [PMID 31665637]; ILKAP (BioGRID) [PMID 35831314]; ISG15 (BioGRID) [PMID 16884686]; KCNH1 (IntAct) [PMID 20708613]; KCNJ2 (BioGRID) [PMID 29549164]; LAMTOR5 (BioGRID) [PMID 33961781]; LARP7 (BioGRID) [PMID 29845934]; LCK (IntAct/BioGRID) [PMID 31980649]; LIN28A (BioGRID) [PMID 33961781]; MAGOH (BioGRID) [PMID 23084401]; MAP1B (IntAct/BioGRID) [PMID 32707033]; MAP2K1 (IntAct/BioGRID) [PMID 31980649]; MAP3K1 (BioGRID) [PMID 17906693, 29969578]; MAP3K2 (BioGRID) [PMID 17906693, 29969578]; MAPKAP1 (IntAct/BioGRID) [PMID 19875983]; MAPT (IntAct) [PMID 35063084]; MARVELD2 (IntAct/BioGRID) [PMID 28514442, 33961781]; MAU2 (BioGRID) [PMID 31010829]; MEPCE (BioGRID) [PMID 29845934]; MOB1A (IntAct/BioGRID) [PMID 15197186, 20624913, 25852190, 37536630].
STK38 interacts with MOB1B (IntAct/BioGRID) [PMID 15067004, 19919647, 28514442, 32707033, 33961781, 37536630]; MOB2 (IntAct/BioGRID/HPRD) [PMID 15067004, 20624913, 25852190, 32707033, 33961781, 35831314 and 2 more]; MOV10 (IntAct/BioGRID) [PMID 32707033]; MPP1 (BioGRID) [PMID 26344197]; MTOR (IntAct/BioGRID) [PMID 19875983]; MYSM1 (BioGRID) [PMID 17707232]; NCK1 (IntAct/BioGRID) [PMID 31980649]; NCKAP1 (IntAct/BioGRID) [PMID 32707033]; NIPBL (BioGRID) [PMID 31010829]; NOTCH1 (IntAct/BioGRID) [PMID 23022380, 35508987]; NPM1 (BioGRID) [PMID 23402259]; PAGE4 (BioGRID) [PMID 32698014]; PAK4 (IntAct) [PMID 29100370]; PDS5B (BioGRID) [PMID 31010829]; PEBP1 (IntAct/BioGRID) [PMID 31980649]; PHLPP1 (BioGRID) [PMID 33397691]; PLEKHA4 (BioGRID) [PMID 31091453]; PLK4 (IntAct/BioGRID) [PMID 24981860]; POLR2E (IntAct/BioGRID) [PMID 32707033]; PRDM4 (IntAct/BioGRID) [PMID 24981860]; PRKCZ (BioGRID) [PMID 29491746]; PRKDC (IntAct/BioGRID) [PMID 32707033]; PRKN (BioGRID) [PMID 35256949]; PRMT1 (BioGRID) [PMID 34728620]; PRPH (BioGRID) [PMID 34079125].
STK38 interacts with PSMD14 (BioGRID) [PMID 30745168]; RAB11A (BioGRID) [PMID 37232246]; RAB25 (BioGRID) [PMID 37232246]; RAB5A (IntAct/BioGRID) [PMID 31980649]; RARA (BioGRID) [PMID 23402259]; RBM28 (IntAct/BioGRID) [PMID 32707033]; RBM34 (IntAct/BioGRID) [PMID 32707033]; RBM39 (BioGRID) [PMID 28302793]; RC3H1 (BioGRID) [PMID 26170170]; RETSAT (BioGRID) [PMID 36736316]; RHOBTB1 (BioGRID) [PMID 31871319]; RHOBTB2 (BioGRID) [PMID 31871319]; RICTOR (IntAct/BioGRID) [PMID 19875983]; RNF31 (BioGRID) [PMID 27545878]; RNF43 (BioGRID) [PMID 34702444]; S100B (BioGRID/HPRD) [PMID 9774336]; SEC16A (IntAct/BioGRID) [PMID 32707033]; SENP2 (BioGRID) [PMID 29969578]; SH3GL3 (IntAct/BioGRID) [PMID 31980649]; SH3GLB1 (BioGRID) [PMID 36736316]; SHMT1 (BioGRID) [PMID 35831314]; SKA3 (BioGRID) [PMID 33106477]; SKI (BioGRID) [PMID 25670202]; SMURF1 (BioGRID) [PMID 23184937, 29549164]; SNAI1 (BioGRID) [PMID 29331416].
STK38 interacts with SNCA (IntAct/BioGRID) [PMID 31980649]; SNX27 (BioGRID) [PMID 34315543]; SOCS2 (BioGRID) [PMID 28216640]; STK38L (IntAct/BioGRID) [PMID 24981860, 33961781]; TCF3 (BioGRID) [PMID 22354994]; TP53 (BioGRID) [PMID 32807901]; TRAF3 (BioGRID) [PMID 28219902]; TRIM14 (BioGRID) [PMID 29053956]; TRIM25 (BioGRID) [PMID 16884686, 29117863]; TRIM6 (BioGRID) [PMID 31992359]; TRIM67 (BioGRID) [PMID 36215168]; TXNIP (BioGRID) [PMID 31669268]; UBE2M (IntAct/BioGRID) [PMID 28581483, 32707033]; UBR4 (IntAct/BioGRID) [PMID 32707033]; UFL1 (BioGRID) [PMID 32807901]; VDR (IntAct/BioGRID) [PMID 24981860]; VHL (BioGRID) [PMID 21942715]; VIRMA (BioGRID) [PMID 29507755]; YWHAB (IntAct/BioGRID/HPRD) [PMID 15324660]; YWHAZ (IntAct/BioGRID/HPRD) [PMID 15324660]; ZBTB1 (BioGRID) [PMID 24657165]; ZBTB18 (IntAct) [PMID 35800763]; ZFP36L2 (BioGRID) [PMID 29449217]; ZNF598 (BioGRID) [PMID 28685749]; ZRANB1 (BioGRID) [PMID 35944360].
STK38 is in a complex with CTDP1 (CORUM) [PMID 12560496, 15670829]; ERH (CORUM) [PMID 12560496, 15670829]; GTF2F1 (CORUM) [PMID 12560496, 15670829]; POLR2B (CORUM) [PMID 12560496, 15670829]; PRMT5 (CORUM) [PMID 12560496, 15670829]; WDR77 (CORUM) [PMID 12560496, 15670829].